Organism: Homo sapiens
Source: DisGeNET, all sources
Class: Disease or Syndrome

Score 0.1 to 0.3 (15):
ACY1, ABCA1, RUNX2, CTNNB1, NFIA, NOTCH2, NOTCH3, DDR2, HMGA2, DKK1, KDM1A, LEMD3, SH2B1, SETD2, CCNQ

Score below 0.1, mostly text-mined (20):
- CSF2 (colony stimulating factor 2)
- LAMC2 (laminin subunit gamma 2)
- CD6 (CD6 molecule)
- AQP4 (aquaporin 4)
- CD38 (CD38 molecule)
- COL1A1 (collagen type I alpha 1 chain)
- CREBBP (CREB binding lysine acetyltransferase)
- ESR1 (estrogen receptor 1)
- ESR2 (estrogen receptor 2)
- FGFR2 (fibroblast growth factor receptor 2)
- FLNA (filamin A)
- FSHMD1A (facioscapulohumeral muscular dystrophy 1A)
- GPER1 (G protein-coupled estrogen receptor 1)
- VDR (vitamin D receptor)
- ZWINT (ZW10 interacting kinetochore protein)
- ERLEC1 (endoplasmic reticulum lectin 1)
- PCDH17 (protocadherin 17)
- SOX6 (SRY-box transcription factor 6)
- ADCY10 (adenylate cyclase 10)
- EYS (EGF-like photoreceptor maintenance factor)

Disease: Syringomyelia
UMLS: C0039144
